Patent Ductus Arteriosus Familial
Homo sapiens, DisGeNET, all sources

UMLS: C2936170
Class: Congenital Abnormality

Score 0.3 or more (6):
AGTR1 NPPA PTGIS TFAP2B TRAF1 PRDM6
